# regulation of mitotic metaphase/anaphase transition

Organism: Macaca mulatta
Source: Gene Ontology annotations
Aspect: biological process
Evidence codes: IBA biological aspect of ancestor; IEA electronic annotation

Any process that modulates the frequency, rate or extent of the cell cycle process in which a cell progresses from metaphase to anaphase during mitosis, triggered by the activation of the anaphase promoting complex by Cdc20/Sleepy homolog which results in the degradation of Securin.

Genes annotated directly (3):
- NEK6 (NIMA related kinase 6): involved in, IEA; IBA
- F7EBI3: involved in, IBA
- UBE2C (ubiquitin conjugating enzyme E2 C): involved in, IBA

Genes annotated directly: involved in, IEA (7):
- CDC23 (cell division cycle 23)
- HECW2 (HECT, C2 and WW domain containing E3 ubiquitin protein ligase 2)
- RIOK2 (RIO kinase 2)
- CDC6 (cell division cycle 6)
- PLK1 (polo like kinase 1)
- CENPE (centromere protein E)
- ANAPC4 (anaphase promoting complex subunit 4)

Further genes annotated to more specific terms (45):
- A0A1D5QZV0
- A0A5F8A153
- ANAPC11 (anaphase promoting complex subunit 11)
- ANAPC15 (anaphase promoting complex subunit 15)
- ANAPC5 (anaphase promoting complex subunit 5)
- ANAPC7 (anaphase promoting complex subunit 7)
- ATM (ATM serine/threonine kinase)
- BUB1 (BUB1 mitotic checkpoint serine/threonine kinase)
- BUB1B (BUB1 mitotic checkpoint serine/threonine kinase B)
- BUB3 (BUB3 mitotic checkpoint protein)
- CCNB1 (cyclin B1)
- CDC16 (cell division cycle 16)
- CDC20 (cell division cycle 20)
- CDK5RAP2 (CDK5 regulatory subunit associated protein 2)
- CUL3 (cullin 3)
- DYNC1LI1 (dynein cytoplasmic 1 light intermediate chain 1)
- FBXO5 (F-box protein 5)
- GEN1 (GEN1 Holliday junction 5' flap endonuclease)
- HASPIN (histone H3 associated protein kinase)
- IK (IK cytokine)
- KNTC1 (kinetochore associated 1)
- LAMTOR1 (late endosomal/lysosomal adaptor, MAPK and MTOR activator 1)
- LCMT1 (leucine carboxyl methyltransferase 1)
- MAD1L1 (mitotic arrest deficient 1 like 1)
- MAD2L1 (mitotic arrest deficient 2 like 1)
- MAD2L1BP (MAD2L1 binding protein)
- NDC80 (NDC80 kinetochore complex component)
- NSMCE2 (NSE2 (MMS21) homolog, SMC5-SMC6 complex SUMO ligase)
- PRAP1 (proline rich acidic protein 1)
- PRP4K (pre-mRNA processing factor kinase PRP4K)
- RAD21 (RAD21 cohesin complex component)
- RB1 (RB transcriptional corepressor 1)
- SKA1 (spindle and kinetochore associated complex subunit 1)
- SKA3 (spindle and kinetochore associated complex subunit 3)
- SPDL1 (spindle apparatus coiled-coil protein 1)
- TEX14 (testis expressed 14, intercellular bridge forming factor)
- TPR (translocated promoter region, nuclear basket protein)
- TRIP13 (thyroid hormone receptor interactor 13)
- TTK (TTK protein kinase)
- USP44 (ubiquitin specific peptidase 44)
- XRCC3 (X-ray repair cross complementing 3)
- ZNF207 (zinc finger protein 207)
- ZW10 (zw10 kinetochore protein)
- ZWILCH (zwilch kinetochore protein)
- ZWINT (ZW10 interacting kinetochore protein)

Identifier: GO:0030071
Parent terms: is a regulation of mitotic cell cycle phase transition; is a regulation of metaphase/anaphase transition of cell cycle
Regulates: regulates metaphase/anaphase transition of mitotic cell cycle
Child terms with annotated genes: negative regulation of mitotic metaphase/anaphase transition (23); positive regulation of mitotic metaphase/anaphase transition (14); regulation of mitotic cell cycle spindle assembly checkpoint (18)
